Organism: Homo sapiens
Source: Harmonizome dataset Reactome Pathways 2014
Set type: pathway

Genes (25):
AKT1, AKT2, AKT3, BAD, BBC3, BCL2, BCL2L11, BID, BMF, DYNLL1, DYNLL2, E2F1, MAPK8, PMAIP1, PPP3CC, PPP3R1, SFN, TFDP1, TP53, YWHAB, YWHAE, YWHAG, YWHAH, YWHAQ, YWHAZ

Set: Activation of BH3-only proteins
Link: http://www.reactome.org/PathwayBrowser/#/R-HSA-114452
